# WDR19

Organism: Homo sapiens
Source: miEAA, miRTarBase mature

microRNAs (2):
hsa-miR-335-5p, hsa-miR-92a-3p
